# MED24

Organism: Homo sapiens
Source: Harmonizome dataset Pathway Commons Protein-Protein Interactions
Set type: interacting protein
Association: protein-protein associations from low-throughput or high-throughput protein-protein interaction data
Measurement: association by data aggregation

mediator complex subunit 24. This gene encodes a component of the mediator complex (also known as TRAP, SMCC, DRIP, or ARC), a transcriptional coactivator complex thought to be required for the expression of almost all genes. The mediator complex is recruited by transcriptional activators or nuclear receptors to induce gene expression, possibly by interacting with RNA polymerase II and promoting the formation of a transcriptional pre-initiation complex. Multiple transcript variants encoding different isoforms have been found for this gene. [provided by RefSeq, Jul 2008] (NCBI Entrez Gene Database, 9862)

Genes (548):
CCNT1, SLC3A2, EMD, SRSF2, CBX4, TOGARAM1, DHRS7B, TRIP13, RAB4A, EIF4A1, RPL29, RAB6A, CPSF6, GOLGA4, MED31, SCN1A, PPARA, MRPS21, CGN, DICER1, RPL7A, TUBA1C, GTF3C4, MYLK2, RBM10,
RNPS1, TMX1, KPNA2, DYNC1H1, LARP1, FDFT1, STT3A, HERC2, SCFD1, ATP1A1, EDC4, AFG3L2, CDK8, DDX41, FLNB, ATP2B4, TRIM28, HCFC2, ATP2A2, POLR2A, CTDP1, RPL14, RACK1, PGRMC1, PIK3R4,
HNF4A, RAB11A, ZBTB9, PREPL, MRPL45, EXOC4, P3H1, MSH6, RPL3L, MED18, HECTD1, ELL2, MED17, SMARCA5, ATP5F1C, CYP51A1, FBXW7, EPHX1, RPS26, AKAP9, SPAG5, NOL8, RPL3, SRP72, SCAMP3,
ABCC9, TCOF1, PPIG, HSPA1L, RAB2A, TFIP11, COPA, HUWE1, NCOA3, EP300, PHGDH, TOR1AIP1, MED10, CMSS1, NOP58, CLASP2, NBPF8, PRDX3, DHRS7, TIMM50, CLPB, NUP93, NCOA6, NUP205, GIGYF1,
IPO4, DNAJA2, GSN, COPB2, RAI14, OSBPL8, GFAP, BRD8, HAUS7, ACTN3, FBL, PRPF19, SMC1A, TRAFD1, RBMXL2, ATP1B3, HEATR1, H1-2, PELP1, APMAP, CYB5R3, RAD23B, RTCB, HM13, FMR1,
CDC23, MED7, FIP1L1, ATP5F1A, EEF1A1, MRPS31, RPS13, PROSER2, P4HB, RBM25, TRIM24, DYNC1I2, ACIN1, ZNF281, GTF3C1, HADHA, MED16, AUP1, PTPN1, CLPX, GET1, MED26, ARL8B, TAF15, COPG2,
POLR2G, POLR2K, CLPTM1, CAD, BRCA1, POLR2H, MRPS15, WDR18, LONP1, EPAS1, POLR2F, HSPA8, MRPS5, ESYT2, PNN, KANSL3, RRP12, AGPS, UBTF, MED13L, SMAD2, ANKFY1, CREBBP, XPO5, KRI1,
ATAD3A, LUC7L3, CIP2A, LMNA, MED29, PGRMC2, CANX, SREBF1, HACD3, RPL13AP3, CWC27, GTPBP4, PTGES2, PGAM5, HSPA9, PRRC2C, NOP56, PRKAR2A, CHD9, FLNC, YWHAB, IPO7, SF3A1, AIFM1, GOLGA2,
RPS6KA6, ATR, PYCR2, RPS3, HDAC6, RPL7, TFRC, MED9, GTF3C5, TRRAP, MED4, SRSF3, RDH13, SRSF5, DDOST, XPO1, HEATR4, UNC45A, TRIP4, CAPRIN1, MED6, PPARG, SEC61A1, THRAP3, COMT,
RRBP1, CERS1, RFC3, PRDX4, DNM2, RPS25, MED20, ESYT1, LPCAT1, TBCD, SSR1, CNN1, DHCR7, GNB3, DIMT1, MTDH, ATG2A, RPS11, SMN2, TBC1D15, RPS4Y1, SRPRB, PTCD3, SNRPD1, KPNA4,
DDX39B, AKAP8L, KAT2A, HCFC1, KATNAL2, YWHAE, ACTR3, ANAPC5, COPB1, NCBP1, MYBBP1A, RPS16, PTOV1, GDPD1, SF3B3, HSPA1B, U2SURP, NDUFS2, MTX1, YWHAZ, TUBB4B, RTN4, HAX1, TMLHE, HTATSF1,
GPN3, CDK9, RAB5B, MON2, GPAT4, MED27, SPRR1B, RXRA, HLA-C, LRPPRC, POLR2B, DPM1, MRPL44, MED8, PABPC3, POLR2L, DDB1, RECQL5, RPS4X, SIN3A, TM9SF4, SMARCC2, PIKFYVE, RSL1D1, ARFGEF1,
HNRNPM, NCLN, ESR2, RANGAP1, FTSJ3, NRIP1, THRA, LYAR, PRKRA, PIP, ATP5F1B, QKI, RBM47, MED19, GSPT1, STN1, SMTN, ANAPC1, FAM120A, DDX21, SRP68, DYNC1LI2, POLR2E, PBRM1, AZGP1,
MED22, CSTF1, GNPAT, KHDRBS1, FAR1, NPM1, TARDBP, MRPS9, DDX39A, ATAD3B, CLCC1, MIDEAS, MED21, UBC, CDC16, SLC7A5, PRPF31, ASB2, RPL23, DLGAP4, CDK11B, CCNC, CLU, HSPD1, POLR2D,
ACAD11, PPT1, FAF2, GSK3B, ACSL3, DNAJA1, TMPO, NLRX1, DYNC1LI1, PPP6C, MYO3B, RPS9, CPT1A, TNPO1, GNL2, MTA2, ZC3H13, UBB, SACM1L, LRRC59, TRMT112, CCT4, ZCCHC10, MED13, RPL32,
CWC15, NOLC1, ATP5PB, MED30, SND1, POLR2J, B3GNT1, SERBP1, RPS27L, ACTN1, POLR2C, MED28, TRAP1, TTI1, MRPS2, RUVBL1, LMAN2, MED1, DNALI1, PTBP1, ACTB, RDH11, SCCPDH, RPL23A, PKP3,
PSMD1, MRPS22, MED23, CLCF1, NAT10, SPTLC1, SYNGAP1, MED12, PPP6R1, AHCTF1, VAC14, TEX10, IPO8, SLC25A5, KLHDC2, MED11, SMC4, RPS7, WDR62, NOMO1, PRPH, BICD1, RBM43, CCT3, AP2A1,
RPL17, SPTLC2, MDN1, RBM14, DNTTIP1, NDUFS3, NIPSNAP1, LAS1L, GLUD1, SUCLA2, DDX20, DDX3X, LETM1, CCDC106, WRNIP1, RPS24, NOC4L, CHM, RPLP0, MED14, AFF4, RAB14, AR, NCOA1, PPARGC1A,
MED15, CTNNB1, GNL3, NUP210, UBR5, RAB8A, DCD, GOLGA3, YME1L1, ATP5PO, DDX52, CDK19, EPB41L5, LRRC1, APOD, PARP1, DDX31, NSDHL, DNAJB12, MYL6, RMDN3, YWHAQ, MRPS27, CTTN, ARFGEF2,
RAB5C, BAG2, FANCD2, PSMC6, TOMM70, THOC6, RAB7A, MED25, ARPC2, MYO1C, VCP, BRD4, SMAD1, VIM, BCAP31, SMC3, ESR1, SEC22B, YWHAG, RPN1, SIPA1L2, TNFSF11, FLG, RPS6, HR,
TUBA1B, RPF2, EEF1A2, HSD17B12, RPL36AL, TTN, POLR2I, SCO2, HP1BP3, ANAPC2, TGS1, LMBR1, RBM39, VDR, MOGS, UBE3C, TMED9, STT3B, RPAP2, PES1, ALDH3A2, PRKDC, SLC7A6, RPL36, PABPC5,
VAT1, GCN1, HNRNPF, RALY, SLC25A3, RPL18A, ACSL1, SMAD3, NONO, TMEM161A, DDX50, HSPA6, TUFM, APP, ERC1, NUMA1, LAD1, CDC5L, PABPC1L, PRP4K, RPS18, ACSL4, CCAR1

Link: http://www.ncbi.nlm.nih.gov/gene/9862
